copa
Homo sapiens, Harmonizome dataset GeneRIF Biological Term Annotations

coatomer protein complex, subunit alpha. In eukaryotic cells, protein transport between the endoplasmic reticulum and Golgi compartments is mediated in part by non-clathrin-coated vesicular coat proteins (COPs). Seven coat proteins have been identified, and they represent subunits of a complex known as coatomer. The subunits are designated alpha-COP, beta-COP, beta-prime-COP, gamma-COP, delta-COP, epsilon-COP, and zeta-COP. The alpha-COP, encoded by COPA, shares high sequence similarity with RET1P, the alpha subunit of the coatomer complex in yeast. Also, the N-terminal 25 amino acids of alpha-COP encode the bioactive peptide, xenin, which stimulates exocrine pancreatic secretion and may act as a gastrointestinal hormone. Alternative splicing results in multiple splice forms encoding distinct isoforms. [provided by RefSeq, Jul 2008] (NCBI Entrez Gene Database, 1314)

Set type: biological term
Association: gene-biological term associations from literature-supported statements describing functions of genes
Measurement: association by literature curation

Genes (5):
COPA, SLC4A4, SHC1, CCT3, JTB
